GO term: phosphatidylinositol phosphate biosynthetic process
Species: Xenopus tropicalis
Database: Gene Ontology annotations
Description: The chemical reactions and pathways resulting in the formation of phosphatidylinositol phosphate.
Identifier: GO:0046854
Synonyms: phosphatidylinositol phosphate biosynthesis; PIP biosynthesis; PtdInsP biosynthesis
Parent terms: is a glycerophospholipid biosynthetic process
Child terms with annotated genes: phosphatidylinositol-3-phosphate biosynthetic process (8); 1-phosphatidyl-1D-myo-inositol 4,5-bisphosphate biosynthetic process (1)
Aspect: biological process
Evidence codes: IBA biological aspect of ancestor; IEA electronic annotation; ISS sequence or structural similarity

Genes annotated directly (5):
- pi4k2a (phosphatidylinositol 4-kinase type 2 alpha): acts upstream of or within, ISS | involved in, IBA
- pi4k2b (phosphatidylinositol 4-kinase type 2 beta): acts upstream of or within, ISS | involved in, IBA
- pi4ka (phosphatidylinositol 4-kinase, catalytic, alpha): acts upstream of or within, IEA | involved in, IBA
- pi4kb (phosphatidylinositol 4-kinase, catalytic, beta): acts upstream of or within, IEA | involved in, IBA
- tmem150a (transmembrane protein 150A): acts upstream of or within, ISS

Genes annotated directly: acts upstream of or within, IEA (12):
- pik3c2a (phosphatidylinositol-4-phosphate 3-kinase catalytic subunit type 2 alpha)
- bpnt1 (3'(2'), 5'-bisphosphate nucleotidase 1)
- pik3cg (phosphatidylinositol-4,5-bisphosphate 3-kinase catalytic subunit gamma)
- pik3c3 (phosphatidylinositol 3-kinase catalytic subunit type 3)
- impa1 (inositol(myo)-1(or 4)-monophosphatase 1)
- pik3c2b (phosphatidylinositol-4-phosphate 3-kinase catalytic subunit type 2 beta)
- pik3cb (phosphatidylinositol-4,5-bisphosphate 3-kinase catalytic subunit beta)
- bpnt2 (3'(2'), 5'-bisphosphate nucleotidase 2)
- inpp1 (inositol polyphosphate-1-phosphatase)
- pik3ca (phosphatidylinositol-4,5-bisphosphate 3-kinase catalytic subunit alpha)
- impa2 (inositol(myo)-1(or 4)-monophosphatase 2)
- pik3c2g (phosphatidylinositol-4-phosphate 3-kinase catalytic subunit type 2 gamma)

Genes annotated directly: involved in, IBA (16):
pikfyve, pip5k1b, ip6k2, pip5kl1, ip6k1, itpka, pip4k2a, itpkc, hycc2, itpkb, ttc7b, LOC100491113, ttc7a, pip5k1c, hycc1, pip4k2b

Further genes annotated to more specific terms (2):
- pip4k2c (phosphatidylinositol-5-phosphate 4-kinase, type II, gamma)
- uvrag (UV radiation resistance associated)
